Transcription factor: CENPA (centromere protein A) (part 2 of 3)
Species: Homo sapiens
Database: TFLink, small- and large-scale evidence

Targets, continued:
GPC2, GPC5, GPCPD1, GPD1L, GPER1, GPHN, GPHRA, GPHRB, GPI, GPKOW, GPN1, GPN3, GPNMB, GPR107, GPR108, GPR137, GPR146, GPR155, GPR157, GPR160, GPR161, GPR162, GPR17, GPR176, GPR21,
GPR35, GPR37, GPR68, GPR85, GPR87, GPRASP3, GPRC5A, GPRC5B, GPRIN1, GPRIN2, GPS1, GPS2, GPSM1, GPSM2, GPSM3, GPT2, GPX1, GPX4, GPX8, GRAMD1A, GRAMD1C, GRAMD2B, GRAMD4, GRB2, GREB1L,
GRHL1, GRHL2, GRIA4, GRIN3B, GRINA, GRIPAP1, GRK2, GRK5, GRK6, GRN, GRPEL1, GRPR, GRWD1, GSAP, GSDMC, GSDMD, GSDME, GSE1, GSK3A, GSK3B, GSKIP, GSN, GSPT1, GSR, GSS,
GSTA2, GSTA3, GSTA4, GSTM3, GSTM4, GSTP1, GTF2A1, GTF2A2, GTF2B, GTF2F2, GTF2H1, GTF2H3, GTF2H4, GTF2I, GTF3A, GTF3C2, GTF3C3, GTF3C4, GTF3C5, GTPBP1, GTPBP10, GTPBP2, GTPBP3, GTPBP4, GTPBP6,
GTSE1, GTSF1, GUCA2A, GUCD1, GUK1, GULP1, GUSB, GVQW3, GXYLT1, GXYLT2, GYG1, GYS1, GZF1, H1-10, H1-2, H1-4, H2AC11, H2AC18, H2AC20, H2AC6, H2AC7, H2AJ, H2AX, H2AZ2, H2BC17,
H2BC18, H2BC21, H2BC4, H3-3A, H3C1, H4C1, H6PD, HABP4, HACD1, HACD2, HACD3, HACL1, HACL2, HADHA, HADHB, HAGH, HAO2, HAPLN2, HAPSTR1, HAS2, HAT1, HAUS2, HAUS3, HAUS4, HAUS6,
HAUS8, HAVCR2, HAX1, HBA1, HBEGF, HBP1, HCAR2, HCCS, HCFC1, HCFC1R1, HCN3, HCRTR2, HDAC1, HDAC10, HDAC11, HDAC3, HDAC5, HDAC6, HDAC7, HDAC8, HDAC9, HDDC3, HDGF, HDGFL2, HDHD2,
HDHD3, HDHD5, HEATR3, HEATR5A, HEATR5B, HEATR6, HEBP1, HECTD1, HECTD2, HECTD4, HECW1, HECW2, HELZ, HENMT1, HERC3, HERC4, HERPUD1, HES1, HES4, HES7, HESX1, HEXA, HEXB, HEXD, HEXIM1,
HEXIM2, HEY1, HEY2, HGH1, HGS, HGSNAT, HHEX, HHIP, HIBADH, HIBCH, HID1, HIF1A, HIGD1A, HIGD2B, HILPDA, HINFP, HINT1, HIP1, HIP1R, HIPK1, HIPK3, HIRA, HIRIP3, HIVEP1, HIVEP3,
HJV, HK1, HK2, HLA-A, HLA-DMA, HLCS, HLTF, HM13, HMBOX1, HMBS, HMCES, HMCN1, HMG20A, HMGA1, HMGB1, HMGB2, HMGCR, HMGCS1, HMGCS2, HMGN1, HMGN2, HMGXB3, HMMR, HMOX1, HMOX2,
HNRNPA0, HNRNPA1, HNRNPA2B1, HNRNPA3, HNRNPAB, HNRNPC, HNRNPF, HNRNPH1, HNRNPH2, HNRNPH3, HNRNPK, HNRNPL, HNRNPLL, HNRNPM, HNRNPR, HNRNPU, HNRNPUL1, HNRNPUL2, HNRNPUL2-BSCL2, HOMER2, HOMER3, HOMEZ, HOOK2, HOOK3, HOXA13,
HOXA5, HOXA6, HOXB3, HOXB6, HOXB7, HOXC10, HOXC11, HOXC13, HOXC4, HOXC9, HP1BP3, HPCAL1, HPD, HPS1, HPS3, HPS5, HPS6, HPX, HRCT1, HRH1, HROB, HS2ST1, HS3ST3A1, HSCB, HSD11B1L,
HSD11B2, HSD17B10, HSD17B11, HSD17B12, HSD17B13, HSD17B6, HSD3B7, HSDL1, HSDL2, HSF1, HSH2D, HSP90AA1, HSP90AB1, HSP90B1, HSPA12A, HSPA13, HSPA14, HSPA1A, HSPA1B, HSPA1L, HSPA2, HSPA4, HSPA5, HSPA6, HSPA9,
HSPB1, HSPB3, HSPB6, HSPBAP1, HSPD1, HSPE1, HSPE1-MOB4, HTD2, HTR1A, HTR1D, HTR2B, HTR3A, HTR5A, HTRA2, HUWE1, HYAL3, HYCC1, HYCC2, HYKK, HYOU1, HYPK, IAH1, IARS1, IARS2, IBA57,
IBTK, ICAM3, ICAM5, ICE1, ICE2, ID1, ID2, ID3, IDE, IDH1, IDH2, IDH3A, IDH3B, IDI1, IDO2, IER2, IER3, IER3IP1, IER5, IER5L, IFFO2, IFI16, IFI35, IFI44, IFI44L,
IFI6, IFIT1, IFIT2, IFIT3, IFITM2, IFNAR1, IFNAR2, IFRD1, IFRD2, IFT122, IFT140, IFT172, IFT20, IFT22, IFT25, IFT38, IFT46, IFT52, IFT70A, IFT70B, IFT74, IFTAP, IGF1R, IGF2BP2, IGF2BP3,
IGFBP3, IGFL4, IGHD5OR15-5A, IGHMBP2, IGHV1-24, IGHV1OR21-1, IGHV3OR15-7, IGHV3OR16-10, IGHV3OR16-13, IGKV2-30, IGKV2D-40, IGLV1-36, IGLV6-57, IGSF8, IK, IKBIP, IKBKB, IKBKE, IKBKG, IL10RB, IL12A, IL13RA1, IL15, IL17RA, IL17RC,
IL17RD, IL18, IL1A, IL1B, IL1R1, IL1R2, IL1RAP, IL20RB, IL22RA1, IL23A, IL34, IL4I1, IL5, IL6, IL6R, IL6ST, IL7R, ILF2, ILF3, ILKAP, ILRUN, IMMP1L, IMMP2L, IMMT, IMP3,
IMP4, IMPA1, IMPA2, IMPACT, IMPDH1, IMPDH2, IMPG1, INAFM1, INCA1, INCENP, ING1, ING3, ING4, ING5, INHBA, INHBE, INIP, INKA1, INKA2, INO80, INO80B, INO80B-WBP1, INO80D, INO80E, INPP4A,
INPP5A, INPP5B, INPP5E, INPP5K, INSIG1, INSYN2B, INTS1, INTS10, INTS11, INTS13, INTS14, INTS2, INTS3, INTS4, INTS5, INTS6, INTS7, INTS8, INTS9, INTU, IP6K1, IP6K2, IPCEF1, IPO11, IPO13,
IPO4, IPO5, IPO7, IPO9, IPPK, IQANK1, IQCB1, IQCE, IQCH, IQCJ, IQCK, IQCN, IQGAP1, IQGAP2, IQGAP3, IQSEC1, IQSEC2, IQUB, IRAK1, IRAK1BP1, IRAK4, IREB2, IRF1, IRF2BP2, IRF2BPL,
IRF6, IRF9, IRGQ, IRS2, IRX5, ISCA2, ISCU, ISG15, ISG20, ISG20L2, ISL2, ISLR2, ISOC1, IST1, ISY1, ITFG1, ITFG2, ITGA1, ITGA10, ITGA3, ITGA5, ITGA7, ITGAE, ITGAM, ITGB1,
ITGB1BP1, ITGB2, ITGB3, ITGB4, ITGB5, ITIH4, ITLN2, ITM2C, ITPKA, ITPKB, ITPKC, ITPR1, ITPR2, ITPR3, ITPRID2, ITPRIP, ITPRIPL2, ITSN1, ITSN2, IVD, IVNS1ABP, IZUMO1, IZUMO4, JADE3, JAK1,
JARID2, JAZF1, JKAMP, JMJD1C, JMJD4, JMJD6, JMJD7, JMJD8, JMY, JOSD1, JOSD2, JPH2, JPT1, JPT2, JRK, JSRP1, JTB, JUNB, JUND, KANK2, KANK3, KANSL1, KANSL1L, KANSL2, KANSL3,
KANTR, KARS1, KAT5, KAT6A, KAT6B, KAT7, KAT8, KATNA1, KATNB1, KAZALD1, KBTBD11, KBTBD2, KBTBD4, KBTBD6, KBTBD7, KCNAB2, KCNG3, KCNH3, KCNH6, KCNIP3, KCNJ11, KCNK1, KCNK4, KCNK5, KCNMB2,
KCNN1, KCNN3, KCNQ1, KCNQ2, KCP, KCTD1, KCTD10, KCTD11, KCTD13, KCTD14, KCTD15, KCTD16, KCTD17, KCTD2, KCTD20, KCTD21, KCTD3, KCTD5, KCTD6, KCTD7, KCTD9, KDELR1, KDELR2, KDM1A, KDM1B,
KDM2A, KDM2B, KDM3A, KDM4A, KDM4B, KDM4D, KDM5A, KDM5B, KDM5C, KDM6A, KDM6B, KDM7A, KDM8, KDSR, KGD4, KHDC4, KHDRBS1, KHDRBS3, KHNYN, KHSRP, KIAA0232, KIAA0319L, KIAA0513, KIAA0586, KIAA0753,
KIAA0930, KIAA1143, KIAA1217, KIAA1586, KIAA1671, KIAA1958, KIAA2012, KIAA2013, KIF14, KIF1B, KIF1C, KIF20A, KIF20B, KIF21A, KIF21B, KIF22, KIF23, KIF2A, KIF2C, KIF3A, KIF3C, KIF5B, KIF9, KIFAP3, KIFBP,
KIFC1, KIFC2, KIFC3, KIRREL1, KITLG, KIZ, KLC1, KLC3, KLF10, KLF11, KLF13, KLF15, KLF16, KLF2, KLF4, KLF5, KLF6, KLF9, KLHDC1, KLHDC2, KLHDC4, KLHDC7A, KLHL11, KLHL12, KLHL13,
KLHL17, KLHL18, KLHL20, KLHL21, KLHL22, KLHL24, KLHL25, KLHL26, KLHL27, KLHL4, KLHL41, KLHL42, KLHL5, KLHL8, KLK2, KLLN, KLRC1, KLRC2, KLRC3, KLRC4-KLRK1, KLRD1, KLRG1, KLRK1, KMO, KMT2A,
KMT2B, KMT2C, KMT2D, KMT2E, KMT5A, KMT5B, KNL1, KNOP1, KNTC1, KPNA1, KPNA2, KPNA4, KPNA6, KPNB1, KRABD2, KRABD3, KRABD4, KRABD5, KRAS, KREMEN1, KRIT1, KRT10, KRT10-AS1, KRT13, KRT15,
KRT16, KRT18, KRT40, KRT7, KRT8, KRT80, KRT82, KRT86, KRTAP3-1, KRTCAP2, KSR1, KTN1, KXD1, KYAT1, L2HGDH, L3HYPDH, L3MBTL2, LACTB, LAIR1, LAMA2, LAMA3, LAMA4, LAMB1, LAMB3, LAMC3,
LAMP1, LAMTOR2, LAMTOR3, LAMTOR4, LAMTOR5, LANCL2, LAPTM4A, LARGE1, LARP1, LARP4, LARP4B, LARP6, LARP7, LARS1, LARS2, LAS1L, LATS1, LATS2, LBH, LBHD1, LBR, LCA5, LCLAT1, LCMT2, LCN10,
LCN15, LCN2, LCNL1, LCP2, LDAF1, LDHA, LDHD, LDLR, LDLRAD3, LDLRAP1, LEMD2, LEMD3, LENEP, LEO1, LEPR, LEPROT, LETM1, LETM2, LETMD1, LFNG, LGALS1, LGALS8, LGALSL, LGI4, LGR4,
LHFPL5, LHX1, LHX2, LHX3, LHX6, LHX8, LIAS, LIAT1, LIFR, LIG3, LIG4, LIMA1, LIMCH1, LIMD1, LIMK1, LIMK2, LIMS1, LIN37, LIN52, LIN54, LIN7B, LIN9, LINC02693, LINC03040, LINGO1,
LINGO3, LINS1, LIPA, LIPH, LIPT1, LIPT2, LITAF, LIX1L, LLGL2, LLPH, LMAN1L, LMAN2, LMAN2L, LMBR1, LMBR1L, LMBRD2, LMNA, LMNB1, LMNB2, LMNTD1, LMO7, LMTK1, LMTK2, LOC100505841, LOC100509620,
LOC102723971, LOC102724159, LOC441493, LOC645967, LOC730098, LONP1, LONP2, LONRF1, LOXL1, LPAR5, LPCAT1, LPCAT3, LPCAT4, LPGAT1, LPIN1, LPIN2, LPIN3, LPP, LPXN, LRATD2, LRBA, LRCH4, LRFN4, LRIG2, LRIG3,
LRP10, LRP11, LRP1B, LRP2BP, LRP3, LRP4, LRP8, LRPPRC, LRR1, LRRC1, LRRC14, LRRC14B, LRRC15, LRRC17, LRRC20, LRRC23, LRRC24, LRRC27, LRRC28, LRRC32, LRRC37A3, LRRC37B, LRRC40, LRRC41, LRRC42,
LRRC45, LRRC46, LRRC47, LRRC49, LRRC59, LRRC71, LRRC75B, LRRC8A, LRRC8B, LRRC8C, LRRC8D, LRRC8E, LRRC9, LRRCC1, LRRFIP1, LRRFIP2, LRRIQ1, LRRIQ3, LRRK1, LRRN3, LRRN4, LRRTM3, LRSAM1, LRWD1, LSM1,
LSM10, LSM11, LSM12, LSM14A, LSM14B, LSM2, LSM4, LSM5, LSM7, LSMEM1, LSR, LTA4H, LTAP1, LTBP1, LTBP2, LTBP3, LTBP4, LTBR, LTC4S, LTK, LTN1, LTO1, LUC7L, LUC7L2, LUC7L3,
LURAP1L, LXN, LY6D, LY6G5C, LY6K, LY9, LYPLA1, LYPLA2, LYPLAL1, LYRM2, LYRM7, LYRM9, LYSET, LYSMD1, LYSMD3, LYST, LZIC, LZTFL1, LZTR1, LZTS1, LZTS2, LZTS3, M6PR, MAB21L3, MACF1,
MACO1, MACROD1, MACROD2, MAD1L1, MAD2L1BP, MAD2L2, MADCAM1, MADD, MAF1, MAFA, MAFF, MAFG, MAFK, MAGED2, MAGEF1, MAGI1, MAGI3, MAK, MAK16, MALSU1, MAML1, MAN1A2, MAN1B1, MAN1C1, MAN2A1,
MAN2A2, MAN2B2, MAN2C1, MANBAL, MANF, MANSC1, MAOB, MAP1A, MAP1LC3B, MAP1S, MAP2, MAP2K1, MAP2K3, MAP2K4, MAP2K6, MAP2K7, MAP3K10, MAP3K11, MAP3K12, MAP3K13, MAP3K14, MAP3K2, MAP3K20, MAP3K21, MAP3K3,
MAP3K5, MAP3K6, MAP3K7CL, MAP3K9, MAP4, MAP4K1, MAP4K2, MAP4K5, MAP6D1, MAP7, MAP7D1, MAPDA, MAPK1, MAPK10, MAPK12, MAPK14, MAPK1IP1L, MAPK3, MAPK6, MAPK7, MAPK8, MAPK8IP1, MAPK8IP3, MAPKAP1, MAPKAPK3,
MAPKAPK5, MAPKBP1, MAPT, MARCHF10, MARCHF2, MARCHF3, MARCHF5, MARCHF6, MARCHF8, MARCHF9, MARF1, MARK2, MARK3, MARK4, MARS1, MARS2, MASP1, MASP2, MAST1, MAST2, MAST3, MAST4, MAT2A, MAT2B, MATCAP1,
MATCAP2, MATR3, MAU2, MAVS, MAZ, MBD3, MBD3L1, MBD4, MBD6, MBLAC1, MBNL1, MBNL2, MBOAT7, MBTD1, MBTPS1, MC1R, MCAM, MCAT, MCC, MCCC1, MCCC2, MCCD1, MCEMP1, MCF2L, MCF2L2,
MCFD2, MCL1, MCM10, MCM2, MCM3, MCM3AP, MCM4, MCM5, MCM6, MCM7, MCM8, MCM9, MCMBP, MCOLN1, MCRIP1, MCRIP2, MCRS1, MCTP1, MCUB, MCUR1, MDC1, MDFI, MDH1B, MDH2, MDM2,
MDM4, MDN1, MDP1, MEAF6, MECP2, MECR, MED10, MED11, MED12, MED12L, MED13, MED14, MED15, MED16, MED17, MED18, MED19, MED20, MED21, MED22, MED23, MED24, MED25, MED26, MED27,
MED28, MED31, MEF2A, MEF2B, MEF2C, MEF2D, MEGF8, MEIOB, MEIS1, MEIS2, MELK, MELTF, MEMO1, MEN1, MEOX1, MEPCE, MESD, MEST, METAP1, METAP1D, METAP2, METRNL, METTL13, METTL16, METTL17,
METTL21A, METTL22, METTL23, METTL25B, METTL26, METTL27, METTL2A, METTL3, METTL5, METTL9, MEX3B, MEX3D, MFAP1, MFAP4, MFAP5, MFGE8, MFSD1, MFSD11, MFSD12, MFSD2A, MFSD6, MGA, MGAT1, MGAT2, MGAT5,
MGAT5B, MGLL, MGMT, MGP, MGRN1, MGST1, MGST2, MGST3, MIA2, MIB1, MIB2, MICAL2, MICAL3, MICALL1, MICB, MICOS10, MICOS10-NBL1, MICOS13, MICU1, MICU2, MID1, MID1IP1, MIDN, MIEN1, MIER1,
MIER2, MIER3, MIF, MIF4GD, MIGA2, MIIP, MIMS1, MIMS2, MINDY1, MINDY2, MINDY4, MINK1, MIOS, MIPOL1, MIS18A, MIS18BP1, MISFA, MISO1, MISP3, MITD1, MITF, MIX23, MKNK2, MKRN2, MKS1,
MLEC, MLF2, MLH1, MLKL, MLLT1, MLLT10, MLLT3, MLST8, MLX, MMAB, MMACHC, MMADHC, MMD, MME, MMP1, MMP10, MMP11, MMP12, MMP24OS, MMP28, MMP7, MMRN2, MMS19, MMS22L, MNAT1,
MND1, MNT, MOAP1, MOB1A, MOB3A, MOB3B, MOB4, MOCS2, MOCS3, MOK, MON1A, MON2, MORC2, MORC3, MORF4L1, MORN1, MORN3, MOSPD2, MOSPD3, MOV10, MOV10L1, MPC1, MPC2, MPDU1, MPDZ,
MPG, MPHOSPH10, MPHOSPH8, MPHOSPH9, MPLKIP, MPND, MPP3, MPPE1, MPV17, MPV17L2, MPZ, MPZL1, MPZL2, MR1, MRAS, MRC2, MRFAP1, MRFAP1L1, MRGBP, MRM1, MRM2, MROH1, MROH6, MROH7, MROH8,
MRPL10, MRPL11, MRPL12, MRPL16, MRPL17, MRPL19, MRPL20, MRPL21, MRPL22, MRPL24, MRPL27, MRPL3, MRPL30, MRPL34, MRPL36, MRPL37, MRPL38, MRPL40, MRPL42, MRPL44, MRPL45, MRPL48, MRPL50, MRPL51, MRPL53,
MRPL54, MRPL55, MRPL58, MRPS12, MRPS16, MRPS18B, MRPS2, MRPS21, MRPS23, MRPS25, MRPS27, MRPS30, MRPS31, MRPS34, MRPS35, MRPS5, MRPS7, MRRF, MRTFA, MS4A14, MS4A5, MS4A6E, MS4A7, MSANTD3, MSANTD4,
MSH4, MSH5, MSH6, MSL2, MSL3, MSLN, MSMO1, MSN, MSR1, MSRB1, MSRB3, MST1, MSTO1, MT-ATP6, MT-ATP8, MT-CO1, MT-CO2, MT-CYB, MT-ND1, MT-ND2, MT-ND3, MT-ND4, MT-ND4L, MT-ND5, MT-ND6,
MT1E, MT1X, MT2A, MTA2, MTA3, MTARC1, MTARC2, MTBP, MTCH1, MTCH2, MTCL1, MTCP1, MTDH, MTERF4, MTF1, MTF2, MTFMT, MTFP1, MTFR1, MTG1, MTG2, MTHFD1, MTHFD1L, MTHFD2, MTHFD2L,
MTHFR, MTHFS, MTIF2, MTLN, MTM1, MTMR10, MTMR11, MTMR12, MTMR2, MTMR3, MTMR4, MTMR9, MTNAP1, MTOR, MTRES1, MTRF1L, MTRFR, MTRNR2L10, MTRR, MTURN, MTUS1, MTX2, MUC1, MUC13, MUC19,
MUC4, MUCL1, MUS81, MUTYH, MVB12A, MVB12B, MVD, MVK, MVP, MXD3, MXD4, MXI1, MXRA7, MYBBP1A, MYBL1, MYBL2, MYBPC1, MYC, MYCBP, MYCBP2, MYCL, MYD88, MYDGF, MYH15, MYH9,
MYL11, MYL12B, MYL5, MYL6B, MYLIP, MYLK, MYMK, MYNN, MYO10, MYO18A, MYO19, MYO1B, MYO1C, MYO1D, MYO1E, MYO1F, MYO1G, MYO5B, MYO5C, MYO9A, MYO9B, MYOF, MYOM1, MYOT, MYPN,
MYRF, MYZAP, MZF1, MZT1, MZT2A, MZT2B, NAA25, NAA35, NAA38, NAA40, NAA50, NAA80, NAALADL2, NAB1, NAB2, NABP1, NABP2, NACA, NACC1, NACC2, NADK, NADK2, NAE1, NAGK, NAGLU,
NAGPA, NAIF1, NALCN, NAMPT, NANOS1, NANS, NAP1L1, NAP1L4, NAPA, NAPEPLD, NAPG, NAPRT, NARF, NARS2, NASP, NAT10, NAT9, NATD1, NAV2, NAXD, NAXE, NBAS, NBDY, NBL1, NBN,
NBPF1, NBPF11, NBR1, NCAPD2, NCAPG2, NCAPH, NCBP1, NCBP2, NCBP2AS2, NCBP2L, NCBP3, NCDN, NCEH1, NCK1, NCKAP1, NCKAP5L, NCKIPSD, NCLN, NCOA2, NCOA3, NCOA4, NCOA5, NCOA6, NCOA7, NDC1,
NDE1, NDEL1, NDFIP1, NDRG1, NDRG2, NDRG3, NDST1, NDST2, NDUFA12, NDUFA13, NDUFA2, NDUFA5, NDUFA6, NDUFA8, NDUFA9, NDUFAB1, NDUFAF1, NDUFAF3, NDUFAF4, NDUFAF6, NDUFAF7, NDUFAF8, NDUFB10, NDUFB3, NDUFB4,
NDUFB8, NDUFB9, NDUFC2, NDUFC2-KCTD14, NDUFS1, NDUFS2, NDUFS3, NDUFS4, NDUFS5, NDUFS6, NDUFS7, NDUFS8, NDUFV1, NDUFV2, NDUFV3, NECAB2, NECAB3, NECAP1, NECAP2, NECTIN2, NECTIN3, NEDD4, NEDD9, NEIL2, NEK10,
NEK2, NEK6, NEK7, NEK8, NEK9, NELFB, NELFCD, NELFE, NEMF, NEMP1, NENF, NES, NET1, NEU1, NEURL1B, NEURL4, NF1, NF2, NFAT5, NFATC2IP, NFATC3, NFE2L1, NFE2L2, NFE2L3, NFIA,
NFIC, NFIL3, NFKB1, NFKB2, NFKBIA, NFKBID, NFKBIE, NFKBIL1, NFRKB, NFS1, NFXL1, NFYA, NFYB, NFYC, NGDN, NGEF, NGLY1, NGRN, NHERF1, NHERF2, NHS, NIBAN2, NIBAN3, NICN1, NIF3L1,
NIFK, NIM1K, NIN, NINJ2, NINL, NIP7, NIPA1, NIPA2, NIPAL1, NIPAL2, NIPAL3, NIPBL, NIPSNAP1, NIPSNAP2, NISCH, NIT1, NIT2, NKAIN1, NKIRAS1, NKIRAS2, NKPD1, NKTR, NKX3-2, NLE1, NLGN2,
NLK, NLN, NLRP1, NLRP12, NLRX1, NMD3, NME1, NME2, NME5, NME6, NME7, NME9, NMI, NMNAT1, NMNAT2, NMRAL1, NMRK1, NMT1, NNT, NOB1, NOC2L, NOC3L, NOC4L, NOL11, NOL12,
NOL3, NOL4L, NOL7, NOL8, NOLC1, NOM1, NOMO1, NONO, NOP56, NOP9, NOPCHAP1, NOS1AP, NOS3, NOTCH1, NOTUM, NOX5, NOXO1, NPAS1, NPAS2, NPAS4, NPC1, NPC2, NPDC1, NPEPPS, NPFF,
NPHP4, NPHS1, NPIPB2, NPIPB8, NPL, NPLOC4, NPM1, NPM3, NPR1, NPR2, NPR3, NPRL3, NPTN, NPTX1, NPW, NQO2, NR1D1, NR1D2, NR1H2, NR1H3, NR2C1, NR2C2, NR2E3, NR2F1, NR2F2,
NR2F6, NR3C1, NR4A1, NR4A2, NR4A3, NR6A1, NRARP, NRAS, NRBF2, NRBP1, NRDC, NRDE2, NRF1, NRG4, NRIP1, NRL, NRM, NRN1L, NRP1, NRSN2, NRTN, NRXN1, NRXN3, NSA2, NSD1,
NSD3, NSDHL, NSFL1C, NSG2, NSL1, NSMAF, NSMCE1, NSMCE2, NSMCE3, NSMCE4A, NSMF, NSRP1, NSUN2, NSUN3, NSUN4, NT5C2, NT5C3A, NT5DC2, NT5DC3, NT5M, NTAN1, NTHL1, NTMT1, NTN3, NTN4,
NTPCR, NTRK1, NTRK2, NTS, NTSR1, NUAK2, NUB1, NUBP2, NUBPL, NUDC, NUDCD1, NUDCD2, NUDCD3, NUDT1, NUDT12, NUDT14, NUDT15, NUDT16, NUDT16L1, NUDT17, NUDT18, NUDT2, NUDT22, NUDT3, NUDT8,
NUDT9, NUF2, NUFIP2, NUMA1, NUP107, NUP133, NUP153, NUP155, NUP160, NUP188, NUP205, NUP214, NUP37, NUP43, NUP50, NUP62, NUP85, NUP88, NUP93, NUPR1, NUSAP1, NVL, NWD1, NXF1, NXN,
NXPE2, NXPE3, NXPH3, NXT1, NYAP1, NYAP2, NYNRIN, OARD1, OAS1, OASL, OAT, OAZ1, OAZ2, OCA2, OCC1, OCEL1, OCIAD1, ODAD1, ODAD2, ODAD3, ODAD4, ODAM, ODC1, ODF2, ODR4,
OFCC1, OGA, OGFOD3, OGG1, OGN, OGT, OIP5, OLA1, OLFM1, OLFM2, OLFML2B, OLFML3, OLR1, OMA1, OMG, OPA1, OPA3, OPLAH, OPN3, OPRL1, OPTN, OR4C15, OR4C6, OR4D6, OR5AS1,
OR5D16, OR5D3, OR5M3, OR6C70, OR8H3, OR9G1, OR9G4, ORAI1, ORC2, ORC5, ORC6, ORMDL1, ORMDL2, ORMDL3, OS9, OSBP, OSBP2, OSBPL10, OSBPL1A, OSBPL2, OSBPL3, OSBPL5, OSBPL6, OSBPL7, OSBPL8,
OSBPL9, OSCP1, OSER1, OSGEP, OSGEPL1, OSGIN1, OSMR, OST4, OSTF1, OSTN, OTOF, OTUB1, OTUB2, OTUD3, OTUD6B, OTUD7A, OTULIN, OTX1, OXCT1, OXLD1, OXR1, OXSR1, OXTR, P2RX3, P2RX6,
P2RY6, P2RY8, P3H1, P3H2, P4HA1, P4HA2, P4HA3, P4HB, PA2G4, PAAF1, PABIR2, PABIR3, PABPC1, PABPC1L, PABPC4, PABPN1, PACS1, PACS2, PACSIN2, PADI4, PAFAH1B1, PAFAH1B3, PAFAH2, PAGR1, PAICS,
PAIP1, PAIP2, PAK1, PAK1IP1, PAK2, PAK4, PAK6, PALLD, PALM, PALM2AKAP2, PALM3, PALMD, PALS2, PAM, PAN2, PANK3, PANK4, PANO1, PAPLN, PAPOLA, PAPOLG, PAPSS1, PAPSS2, PAQR4, PARD3,
PARD6A, PARD6B, PARD6G, PARK7, PARL, PARN, PARP10, PARP12, PARP14, PARP16, PARP2, PARP3, PARP6, PARP8, PASK, PATJ, PATL1, PATL2, PATZ1, PAWR, PAX6, PAXBP1, PAXX, PBK, PBRM1,
PBX1, PBX3, PBX4, PC, PCBD2, PCBP1, PCBP2, PCBP3, PCBP4, PCCB, PCDH1, PCDH10, PCDH12, PCDH7, PCDHB14, PCDHB16, PCDHB7, PCDHGA1, PCDHGA10, PCF11, PCGF2, PCGF5, PCGF6, PCID2, PCIF1,
PCK1, PCK2, PCLAF, PCLO, PCM1, PCMT1, PCNA, PCNP, PCNT, PCNX1, PCNX3, PCNX4, PCOLCE, PCOLCE2, PCP4, PCSK1, PCSK4, PCSK7, PCSK9, PCYOX1, PCYT2, PDAP1, PDCD10, PDCD11, PDCD2,
PDCD2L, PDCD4, PDCD5, PDCD6, PDCD6IP, PDCD7, PDCL, PDCL3, PDE11A, PDE1A, PDE2A, PDE3A, PDE4A, PDE4B, PDE4C, PDE4D, PDE4DIP, PDE6G, PDE7A, PDE8A, PDF, PDGFRB, PDHA1, PDHB, PDHX,
PDIA3, PDIA4, PDIA5, PDIA6, PDIK1L, PDK1, PDK2, PDK3, PDK4, PDLIM2, PDLIM5, PDLIM7, PDP1, PDP2, PDPK1, PDRG1, PDS5A, PDS5B, PDSS2, PDXDC1, PDXK, PDXP, PDZD2, PDZD7, PDZD9,
PEA15, PEAK1, PEDS1, PEDS1-UBE2V1, PEF1, PELI2, PELI3, PELO, PELP1, PEMT, PER1, PER2, PER3, PET100, PEX1, PEX10, PEX11B, PEX11G, PEX16, PEX19, PEX3, PEX5, PEX6, PFAS, PFDN1,
PFDN2, PFDN5, PFDN6, PFKFB2, PFKFB3, PFKFB4, PFKL, PFKM, PFN1, PFN2, PGAM1, PGAP1, PGAP2, PGAP3, PGAP4, PGBD1, PGBD2, PGBD3, PGBD4, PGBD5, PGCKA1, PGD, PGK1, PGM2, PGP,
PGPEP1L, PHACTR4, PHAF1, PHAX, PHB2, PHC1, PHC2, PHEX, PHF1, PHF12, PHF13, PHF19, PHF20, PHF20L1, PHF21A, PHF21B, PHF23, PHF3, PHF8, PHGDH, PHIP, PHKA2, PHKB, PHKG1, PHKG2,
PHLDA1, PHLDA2, PHLDA3, PHLDB1, PHLDB2, PHLPP2, PHOSPHO1, PHPT1, PHRF1, PHTF1, PHTF2, PHYH, PI3, PI4K2B, PI4KA, PI4KB, PIAS3, PIAS4, PIBF1, PICALM, PIDD1, PIERCE1, PIERCE2, PIEZO1, PIGA,
PIGB, PIGBOS1, PIGC, PIGF, PIGG, PIGH, PIGK, PIGL, PIGM, PIGO, PIGP, PIGQ, PIGS, PIGU, PIGV, PIGW, PIGX, PIGZ, PIH1D1, PIK3AP1, PIK3C2B, PIK3C3, PIK3CA, PIK3CB, PIK3IP1,
PIK3R1, PIK3R2, PIK3R4, PIKFYVE, PILRA, PIM1, PIM2, PIM3, PIMREG, PIN1, PIN4, PINX1, PIP4K2A, PIP4P1, PIP5K1B, PIP5K1C, PIP5KL1, PIPOX, PITHD1, PITPNA, PITPNB, PITPNC1, PITPNM1, PITPNM2, PITPNM3,
PITRM1, PITX3, PIWIL2, PJA2, PJVK, PKD1, PKD1L2, PKD2L2, PKDCC, PKHD1, PKM, PKMYT1, PKN2, PKN3, PKNOX1, PKP2, PKP4, PLA2G12A, PLA2G4A, PLA2G4B, PLA2G4D, PLA2G6, PLAA, PLAAT3, PLAAT4,
PLAC8, PLAG1, PLAT, PLAU, PLAUR, PLBD1, PLCB1, PLCB2, PLCB3, PLCD4, PLCG1, PLCG2, PLCH1, PLCL1, PLCXD1, PLCXD2, PLCZ1, PLD1, PLD2, PLD3, PLD6, PLEC, PLEKHA1, PLEKHA3, PLEKHA4,
PLEKHA5, PLEKHA6, PLEKHA7, PLEKHA8, PLEKHB1, PLEKHB2, PLEKHF1, PLEKHF2, PLEKHG1, PLEKHG2, PLEKHG4, PLEKHG5, PLEKHH2, PLEKHH3, PLEKHJ1, PLEKHM1, PLEKHO1, PLIN3, PLK1, PLK2, PLK3, PLK4, PLOD1, PLOD2, PLOD3,
PLP2, PLPBP, PLPP1, PLPP5, PLSCR3, PLTP, PLXDC1, PLXNA2, PLXNA4, PLXND1, PM20D2, PMCH, PMEL, PMEPA1, PMF1, PML, PMM1, PMM2, PMP22, PMPCA, PMPCB, PMS1, PNISR, PNMA1, PNN,
PNO1, PNP, PNPLA2, PNPLA3, PNPLA6, PNPLA8, PNPO, PNPT1, PNRC2, POC1A, POC1B, PODNL1, PODXL, PODXL2, POFUT2, POFUT3, POFUT4, POGK, POGLUT1, POGZ, POLA1, POLA2, POLB, POLD3, POLD4,
POLDIP2, POLDIP3, POLE, POLE2, POLG, POLG2, POLH, POLM, POLN, POLQ, POLR1B, POLR1D, POLR1F, POLR1H, POLR2A, POLR2C, POLR2D, POLR2E, POLR2G, POLR2I, POLR2J3, POLR2K, POLR3A, POLR3B, POLR3C,
POLR3D, POLR3E, POLR3G, POLR3GL, POLR3H, POLR3K, POM121, POM121C, POMGNT1, POMGNT2, POMK, POMT1, POMT2, PON1, PON2, POP1, POP4, POP5, POP7, POR, PORCN, POT1, POU2F1, POU2F3, PPA1,
PPAN, PPARA, PPARD, PPARG, PPAT, PPCDC, PPDPF, PPDPFL, PPEF1, PPFIA1, PPFIA2, PPFIA3, PPFIA4, PPFIBP1, PPHLN1, PPIA, PPIB, PPIC, PPIE, PPIF, PPIG, PPIH, PPIL1, PPIL2, PPIL3,
PPIL4, PPIP5K2, PPL, PPM1A, PPM1B, PPM1D, PPM1F, PPM1G, PPM1H, PPM1J, PPM1K, PPM1L, PPME1, PPOX, PPP1CA, PPP1R10, PPP1R11, PPP1R12A, PPP1R12B, PPP1R13B, PPP1R14B, PPP1R15A, PPP1R15B, PPP1R17, PPP1R18,
PPP1R2, PPP1R21, PPP1R35, PPP1R37, PPP1R3D, PPP1R3E, PPP1R3F, PPP1R7, PPP2CA, PPP2CB, PPP2R1A, PPP2R1B, PPP2R2A, PPP2R3A, PPP2R3B, PPP2R5A, PPP2R5B, PPP2R5C, PPP2R5D, PPP2R5E, PPP3CA, PPP4C, PPP4R2, PPP4R3A, PPP4R3B,
PPP4R4, PPP5C, PPP5D1P, PPP6C, PPP6R1, PPP6R2, PPP6R3, PPRC1, PPT1, PPTC7, PPWD1, PQBP1, PRAF2, PRAG1, PRAM1, PRAME, PRC1, PRCC, PRCD, PRCP, PRDM1, PRDM10, PRDM11, PRDM2, PRDX1,
PRDX2, PRDX3, PRDX4, PRDX5, PREB, PRELID3A, PRELID3B, PREPL, PREX1, PRG4, PRH1, PRICKLE3, PRICKLE4, PRIM1, PRIM2, PRIMPOL, PRKAA1, PRKAB1, PRKAB2, PRKACA, PRKACB, PRKAG1, PRKAG2, PRKAR1A, PRKCA,
PRKCE, PRKCG, PRKCH, PRKCI, PRKCSH, PRKCZ, PRKD2, PRKDC, PRKRA, PRKRIP1, PRLR, PRM3, PRMT1, PRMT2, PRMT2IP, PRMT3, PRMT5, PRMT7, PROCA1, PROCR, PROM2, PROS1, PROSER3, PROZ, PRP4K,
PRPF18, PRPF19, PRPF3, PRPF31, PRPF38B, PRPF40B, PRPF6, PRPF8, PRPS2, PRPSAP1, PRPSAP2, PRR13, PRR14, PRR14L, PRR15, PRR29, PRR3, PRR30, PRR4, PRR5, PRR5-ARHGAP8, PRRC1, PRRC2A, PRRC2B, PRRC2C,
PRRT2, PRRX1, PRSS22, PRSS23, PRSS36, PRSS38, PRSS8, PRUNE1, PRUNE2, PRXL2B, PSAP, PSAPL1, PSCA, PSD3, PSEN1, PSEN2, PSKH2, PSMA2, PSMA4, PSMA6, PSMB3, PSMB5, PSMB7, PSMB8, PSMB9,
PSMC2, PSMC3, PSMC3IP, PSMC5, PSMD1, PSMD11, PSMD12, PSMD14, PSMD2, PSMD3, PSMD4, PSMD5, PSMD6, PSMD7, PSMD8, PSMD9, PSME1, PSME2, PSME3, PSME3IP1, PSME4, PSMF1, PSMG1, PSMG3, PSMG4,
PSORS1C1, PSPC1, PSPH, PSRC1, PSTPIP1, PTAR1, PTBP1, PTBP2, PTBP3, PTCD1, PTCD2, PTCD3, PTCH1, PTDSS1, PTEN, PTGER1, PTGER4, PTGFR, PTGFRN, PTK2, PTK2B, PTK6, PTK7, PTMA, PTMS,
PTP4A1, PTP4A2, PTP4A3, PTPA, PTPDC1, PTPMT1, PTPN1, PTPN11, PTPN12, PTPN13, PTPN14, PTPN2, PTPN23, PTPN6, PTPN9, PTPRA, PTPRE, PTPRF, PTPRG, PTPRH, PTPRK, PTPRM, PTPRN2, PTPRR, PTPRU,
PTRH1, PTRH2, PTRHD1, PTS, PTTG1IP, PUDP, PUF60, PUM1, PUM2, PURA, PURB, PUS1, PUS10, PUS3, PUS7, PUS7L, PUSL1, PVR, PWWP3A, PXMP2, PXMP4, PXN, PXT1, PXYLP1, PYCARD,
PYCR2, PYCR3, PYGB, PYGO1, PYGO2, PYM1, PYROXD1, PYROXD2, QARS1, QNG1, QPCT, QPCTL, QRICH1, QSOX1, QTGAL, QTMAN, QTRT1, R3HCC1, R3HDM2, RAB10, RAB11A, RAB11B, RAB11FIP1, RAB11FIP4, RAB11FIP5,
RAB12, RAB13, RAB14, RAB18, RAB1A, RAB1B, RAB22A, RAB23, RAB26, RAB27A, RAB27B, RAB29, RAB2A, RAB2B, RAB30, RAB31, RAB32, RAB34, RAB35, RAB39A, RAB3A, RAB3D, RAB3GAP1, RAB3IP, RAB43
